PMC6547541-13059 2019 1713 MOESM2 ESM.xlsx-Eig DN-Unnamed 56
Homo sapiens, Enrichr library Rummagene signatures

Study: PMC6547541
Set type: gene sets mined from supplementary tables of open-access papers
Resource: https://rummagene.com/

Labelled down (45):
- MACC1 (MET transcriptional regulator MACC1)
- NRG4 (neuregulin 4)
- OSMR (oncostatin M receptor)
- OVOL1 (ovo like transcriptional repressor 1)
- PDP1 (pyruvate dehydrogenase phosphatase catalytic subunit 1)
- PHYHD1 (phytanoyl-CoA dioxygenase domain containing 1)
- PLA2G1B (phospholipase A2 group IB)
- PPM1J (protein phosphatase, Mg2+/Mn2+ dependent 1J)
- PRDM16 (PR/SET domain 16)
- PROX1 (prospero homeobox 1)
- PSMB10 (proteasome 20S subunit beta 10)
- RBPJ (recombination signal binding protein for immunoglobulin kappa J region)
- RHOD (ras homolog family member D)
- RIPK3 (receptor interacting serine/threonine kinase 3)
- RNF144B (ring finger protein 144B)
- RPS6KB2 (ribosomal protein S6 kinase B2)
- RTN4R (reticulon 4 receptor)
- SAMHD1 (SAM and HD domain containing deoxynucleoside triphosphate triphosphohydrolase 1)
- SEMA4G (semaphorin 4G)
- SLC9A1 (solute carrier family 9 member A1)
- SMO (smoothened, frizzled class receptor)
- SNX33 (sorting nexin 33)
- SPATA13 (spermatogenesis associated 13)
- SPRY1 (sprouty RTK signaling antagonist 1)
- SPTBN5 (spectrin beta, non-erythrocytic 5)
- SRPK1 (SRSF protein kinase 1)
- TCF3 (transcription factor 3)
- TGIF2 (TGFB induced factor homeobox 2)
- TK1 (thymidine kinase 1)
- TLR3 (toll like receptor 3)
- TNFRSF10A (TNF receptor superfamily member 10a)
- TNFRSF10B (TNF receptor superfamily member 10b)
- TNFRSF10C (TNF receptor superfamily member 10c)
- TNFRSF10D (TNF receptor superfamily member 10d)
- TNNI2 (troponin I2, fast skeletal type)
- TPD52L1 (TPD52 like 1)
- TRAF4 (TNF receptor associated factor 4)
- TST (thiosulfate sulfurtransferase)
- UBD (ubiquitin like modifier D)
- UBE2U (ubiquitin conjugating enzyme E2 U)
- VTN (vitronectin)
- VWA2 (von Willebrand factor A domain containing 2)
- WWC1 (WW and C2 domain containing 1)
- YAP1 (Yes1 associated transcriptional regulator)
- ZFHX3 (zinc finger homeobox 3)
